Structure: superficial grey and white zone
Species: Danio rerio
Database: Alliance of Genome Resources curated wild-type expression
Identifier: ZFA:0000686
Synonyms: superficial gray and white zone; superficial grey and white zones
Parent terms: is a anatomical entity; is a multi-tissue structure; part of optic tectum
Aspect: zebrafish anatomy

Genes expressed here (2):
- mir219.1: (Adult, RNA in situ) PMID:17711588
- wnt1 (wingless-type MMTV integration site family, member 1): (Adult, RNA in situ) PMID:28589698
